Leukocytosis
Homo sapiens, Harmonizome dataset DisGeNET Gene-Phenotype Associations

An abnormal increase in the number of leukocytes in the blood. (Human Phenotype Ontology, HP_0001974)

Link: https://www.disgenet.org/browser/0/1/0/C0023518
Set type: phenotype
Association: gene-phenotype associations curated from genetic association studies
Measurement: genetic association by data aggregation from genome-wide association and other genetic association studies

Genes (159):
ABCC4, CD19, S100A8, TP53, FIP1L1, HP, IL1A, MVK, JAK2, LNPEP, BCR, IL6, GSTP1, KMT2A, MRPL28, RUNX1, LOC102723407, KNG1, SORBS1, CXCL8, IKZF1, ATP7B, IFNGR1, CTRC, PTPRA,
HACD1, ACSM3, HLF, GGT1, MEFV, LAMC2, ABCG1, BCL2, CD34, RAC2, LRP1, SF3B1, TNFRSF1A, XRCC4, CRP, BCHE, NFIL3, B2M, TET2, MPL, FERMT3, FANCB, CAP1, ETV6, APC,
CEACAM7, ESR1, NXT1, GATA1, CPA1, PSG2, LAD1, NUMA1, HBB, IL1RN, ITGA4, SALL4, ACAT1, PTCH2, TNFSF11, GRIN2A, BRD4, ABCC3, ABCB6, MPO, SPINK1, CSF2, GAS6, LOC102724971, GGTLC3,
NRAS, CALR, B3GAT1, CSF3, HMOX1, MLLT1, DLD, HYOU1, ADH1B, LPIN2, FUT4, ABL1, IGH, CDKN2B, CEACAM5, CFTR, GPT, MYOM2, IL10, CYGB, IRF2BP2, CCL2, CEACAM3, NPY5R, MAPK3,
CSF1R, CSF3R, RARA, MMP9, KRAS, HCLS1, CXCR4, TNF, STAT3, RPSA, IL1B, F3, P2RY14, SRSF2, HMGCL, NPM1, NABP1, VEGFA, GATA2, PRSS2, NLRC4, OTULIN, ITGB2, ANTXR2, NCAM1,
ABCA1, PDGFRB, KIT, MVD, ARG1, NLRP3, STAT5B, IL4, LIG4, FGFR3, BRAF, FCER2, KAT7, CASK, MVP, G6PD, GPSM3, PRSS1, CASR, IL3RA, FLT3, ASXL1, CCR7, SUB1, TBL1XR1,
SERPINB6, PRKAR1A, PML, ABCA3, BCOR, TNFRSF11B, ALB, ZBTB16, SOX11
